Phenotype: resistance to chemicals: increased (cumene hydroperoxide)
Species: Nakaseomyces glabratus CBS 138
Database: Candida Genome Database phenotype annotations
Parent terms: is a resistance to chemicals: increased

Genes whose perturbation gives this phenotype (1):
- GSH2 (glutathione synthase): null, classical genetics PMID:23455613
